Organism: Macaca mulatta
Source: Gene Ontology annotations
Aspect: biological process
Evidence codes: IBA biological aspect of ancestor; IEA electronic annotation

Genes annotated directly (7):
- TP53BP1 (tumor protein p53 binding protein 1): involved in, IBA
- RHNO1 (RAD9-HUS1-RAD1 interacting nuclear orphan 1): involved in, IBA; IEA
- DOT1L (DOT1 like histone lysine methyltransferase): involved in, IBA; IEA
- RAD1 (RAD1 checkpoint DNA exonuclease): involved in, IBA; IEA
- ATR (ATR serine/threonine kinase): involved in, IEA; IBA
- USP28 (ubiquitin specific peptidase 28): involved in, IBA
- ATM (ATM serine/threonine kinase): involved in, IEA; IBA

Genes annotated directly: involved in, IEA (25):
RAD17, CDC5L, LYN, PARP9, HINFP, STT3A, PRPF19, UFL1, EIF2AK4, RPA2, ERCC6, H2AX, CLSPN, MAP3K20, STK38, INTS7, RAD9A, CLOCK, HUS1, DTX3L, DONSON, RAD9B, E2F1, ATRIP, TOPBP1

Further genes annotated to more specific terms (45):
ABRAXAS1 ATF2 BABAM1 BABAM2 BLM BRCA1 BRCC3 BRSK1 CCND1 CDC14B CDK1 CDK5RAP3 CDKN1A CHEK2 DTL EME1 EME2 FBXO31 FOXN3 FZR1 IER3 LOC716070 MBTPS1 MRE11 MRNIP
MUS81 NBN NOP53 PLK1 PRKDC RFWD3 RINT1 RPP21 RPS27L SDE2 TAOK1 TAOK2 TAOK3 TICRR TIMELESS TIPIN TP53 TSNAX UIMC1 WAC

GO term: DNA damage checkpoint signaling
A signal transduction process that contributes to a DNA damage checkpoint.
Identifier: GO:0000077
Synonyms: DNA damage checkpoint; signal transduction involved in DNA damage checkpoint
Parent terms: is a DNA integrity checkpoint signaling; is a signal transduction in response to DNA damage
Child terms with annotated genes: mitotic DNA damage checkpoint signaling (53)
